ZNF101 (zinc finger protein 101)
Homo sapiens, ChEA3 tissue library, ovary

Content: genes co-expressed with the factor in samples of this tissue

Co-expressed genes (300):
MTRFR, SLC35E3, SSTR2, SLC38A6, ZNF26, ZNF66, KLRD1, TRIM72, TMEM45A, KCNB1, HNRNPA1P54, CA5A, ADAMTSL3, FAM241A, C4orf36, FAM221A, MPV17L, PCDHA4, BORCS8, CACNA1A, MORC4, ASTN2, GABPB2, NME7, MDM4,
KPNA5, BTBD7P1, AC073065.3, RILPL2, ZNF506, NDUFV3, ATXN3, ASB3, TMEM212, NANOG, TBC1D8B, FRK, ZC3H11D, MIPOL1, RPAP2, OPHN1, ZNF273, ZBTB8A, CYSLTR1, POU2AF1, NEDD4, HELB, AGO3, METTL2B, INTU,
HOOK3, SLC1A6, HTN1, CYP3A5, ZNF382, ZPR1, MORN3, CFAP54, TOGARAM2, LRRC57, CCDC125, HLA-DQA1, NOPCHAP1, PEAK1, CCDC122, LRMDA, ZNF445, WDPCP, ABCC9, ZNF766, DPY19L2P2, ODF2L, SAG, ZNF670-ZNF695, MAB21L3,
DPPA4, ZBTB25, RP11-44M6.3, CYB5R5, GPM6A, ALG11, ZNF713, LYRM7, TMEM266, FTO, FGF13, TRMT9B, GNRHR2, ORC4, FAM228B, RP11-286N22.8, CNR2, CDKL5, BTBD19, APOBEC3G, TSPAN10, PEX26, GDPGP1, NUGGC, CFAP69,
RP11-74M13.4, FSIP2, AP4S1, SULT1B1, TARM1, RASEF, PSG2, GTF2IP7, RP11-111M22.2, RP11-77H9.1, TCTN1, HINFP, HLA-V, USHBP1, L2HGDH, CYB561A3, TRIM22, ZNF426, DAPK2, CYP3A43, BLOC1S6, NEGR1, EPB41L4A, ZNF844, KLLN,
SOD2, CLN5, MYLK3, AL365202.1, SEPTIN7P2, ZNF397, RPS6KA5, GSTO2, ZNF587, ZNF321P, KCNK6, ZNF154, KIAA1328, P2RX5-TAX1BP3, ADAMTS4, ABHD18, NUBPL, KCNE4, MPLKIP, ORAI2, PARP15, PGBD4, KIAA2012, ETFBKMT, REXO1L1P,
RP11-814E24.1, ARHGAP15, LCLAT1, ABRAXAS1, DDHD1, C2orf92, CEP43, MSH5, ZNF8, TRIM73, YIPF4, CCDC90B, ZNF726, ADAM32, ZNF556, KCNJ6, ZNF788P, USP33, RASGRP3, CFAP251, NUPR1, ZNF674, ADCY2, HMGB1P39, CACNA1D,
TIGD1, AL023806.1, EFCAB11, PCDHB1, KYNU, EFCAB12, AKR1B15, PLEKHM1P1, MROH7, ZNF554, CFLAR, ZNF302, ZNF557, AC092933.4, MRPS17P1, ZNF471, DMAC2L, PIPSL, RP11-307A17.2, DFFB, ZNF519, RP11-124L9.2, ASPA, HYKK, SLC9A4,
TAF8, GABRP, RP11-15G8.1, TMEM192, STK33, SPIB, TSLIG3C, SLC25A16, ATAD3C, NPM1P40, APOL4, CHST12, CYB5R4, ZNF791, SCD5, SH2D3A, SPINK9, ZNF90, MED28, PLEKHA3, RP11-153I24.5, CROCCP3, ZNF829, TMEM182, AC000367.1,
LRRC69, AC073333.1, NECTIN4-AS1, NPFFR1, CCDC169, LDHAL6CP, IGHVII-30-43, HVCN1, ZNF490, MTND6P14, C12orf76, ZC3H6, ST8SIA1, AC007347.1, DACT3, NIBAN3, ASB4, ZNF19, TFEC, SFI1, SCGB3A2, BTBD9, TDRD12, NRDE2, GEMIN6,
GFI1B, WHAMMP3, SMYD4, NCALD, SFT2D2, TMEM78, PCSK7, CCL5, SPP2, AL691477.1, ZNF37BP, ZNF793, ALG14, ZIK1P1, ACTR3BP2, ZNF546, DMC1, SP100, ELMOD3, SLC71A3P, PDE12, GK5, AP1M1, RP11-484L7.2, MS4A6A,
SLC4A1APP2, PECAM1, KCNJ15, ST3GAL2, AC156455.2, ZNF233, SKINT1L, AL136097.1, ATP9B, RP4-701O16.5, ZNF440, POU5F2, CRYBB2P1, AL354828.2, CD3G, OPA3, RAD51D, TAS2R39, TCF23, SLC4A1, MEFV, HEMK1, CATSPERG, LRTOMT, AC009060.1
